# sex chromatin

Organism: Homo sapiens
Source: Harmonizome dataset GO Cellular Component Annotations 2015
Set type: cellular component

Chromatin that is part of a sex chromosome. (Gene Ontology, GO_0001739)

Genes (7):
MACROH2A1, RING1, EED, PHC1, RNF2, PCGF2, SUZ12

Link: http://amigo.geneontology.org/amigo/term/GO:0001739
